# renal ischemia

Organism: Mus musculus
Source: Mouse Genome Informatics, Mammalian Phenotype annotations of single-gene genotypes

inadequate blood flow to one or both kidneys, or nephrons, usually due to functional constriction or actual obstruction of a blood vessel; a significant cause of renal dysfunction and cortical and medullary necrosis

Genes whose perturbation gives this phenotype (1):
- Vegfa (vascular endothelial growth factor A): Vegfa<tm1Pec>/Vegfa<tm1Pec> PMID:12039984

Identifier: MP:0011758
Synonyms: kidney ischaemia; kidney ischemia; nephric ischaemia; nephric ischemia; renal ischaemia
Parent terms: is a abnormal kidney physiology
